cystamine
Homo sapiens, DSigDB

Evidence: text mining of abstracts

Genes named with it (5):
- IL6 (interleukin 6): PMID 23399703, 21042292, 21042292, 23905628, 23905628, 24730974
- MMP2 (matrix metallopeptidase 2): PMID 24130925, 23538006, 20615646, 20004474, 20004474
- NPHS1 (NPHS1 adhesion molecule, nephrin): PMID 21147534, 21134746, 21536447, 21397500, 20590365, 22771618
- SOD1 (superoxide dismutase 1): PMID 20674388, 24032595, 23819039, 22032870, 24008831
- TGM2 (transglutaminase 2): PMID 21778764, 19632032, 19632032, 21321126, 20406637, 22307675
